# RNA catabolic process (GO:0006401)

Organism: Caenorhabditis elegans
Source: WormEnrichr library GO Biological Process AutoRIF Predicted zscore
Set type: genes predicted for the term from their co-expression with genes already linked to it

Genes (200):
lst-6, ints-1, arid-1, M03C11.3, dpy-28, npp-10, npp-21, Y92H12BR.7, rict-1, cnk-1, Y92H12BM.1, cam-1, pigw-1, trr-1, gex-3, dip-2, npp-3, atm-1, taf-6.2, pis-1, hecd-1, rbm-26, pqn-87, vps-15, F54B3.1,
ubr-5, Y75B8A.13, smc-3, pole-1, tlk-1, let-526, dgk-4, him-1, pqn-20, Y56A3A.16, npp-6, sur-2, fzr-1, cand-1, hmp-2, K10C3.4, hrpr-1, Y41D4B.4, rrf-3, unc-71, hrpu-1, tsct-2, lin-13, rbc-2, src-1,
let-765, mig-38, scpr-1, gck-4, ubxn-3, T11G6.5, hex-3, apc-17, jmjd-2, C50F2.2, spk-1, sup-17, D1044.6, eel-1, npp-14, Y57A10A.31, mel-11, picd-1, M01B12.4, tres-1, ppm-1.D, cbp-1, gld-4, sel-2, vps-50,
zfr-1, F45F2.10, Y48G1C.8, Y53F4B.9, scc-3, let-711, Y79H2A.3, Y77E11A.7, sax-2, mtm-3, dock-11, ssl-1, Y71G12B.13, sumv-1, Y50D7A.8, denn-4, hpo-11, mtm-10, rin-1, Y60A3A.11, vab-1, scc-2, larp-1, C10G11.6, psme-4,
chc-1, lat-1, pad-1, mcm-2, sas-1, plx-1, let-363, ced-3, reps-1, dhhc-8, pqn-59, ZK688.5, pqn-65, F41H10.3, M106.2, lex-1, nmy-2, mep-1, T24B8.7, W04A8.6, wve-1, gls-1, tmem-131, ZK524.4, sax-7,
prp-8, athp-1, F13B12.6, cogc-1, par-4, magu-1, wnk-1, nos-3, pcf-11, sam-10, unc-40, egl-27, phkb-1, vbh-1, depd-5, npp-8, inpp-4B, smc-4, top-2, mel-28, gsox-1, pqe-1, dog-1, set-16, B0511.12,
icp-1, imb-3, mask-1, unc-34, hcp-1, kin-4, xpo-1, npp-9, H05C05.1, fhip-1, zyg-8, gap-3, npp-12, rga-4, pqn-41, mrck-1, zfp-1, snf-6, taf-2, attf-3, mcd-1, math-33, lin-36, dhc-1, ama-1,
fnip-2, par-3, bltp-2, nhl-2, znf-236, ptc-1, ten-1, maco-1, gei-8, daf-2, snrp-200, zyg-9, bris-1, pifk-1A, cip-2A, slmp-1, npp-7, F56C9.10, emb-5, csk-1, ani-1, rig-4, cmtr-1, tol-1, tftc-1
